# anatomical structure homeostasis

Organism: Rattus norvegicus
Source: Gene Ontology annotations
Aspect: biological process
Evidence codes: ISO sequence orthology

A homeostatic process involved in the maintenance of an internal steady state within a defined anatomical structure of an organism, including control of cellular proliferation and death and control of metabolic function. An anatomical structure is any biological entity that occupies space and is distinguished from its surroundings. Anatomical structures can be macroscopic such as a carpel, or microscopic such as an acrosome.

Genes annotated directly (1):
- Epg5 (ectopic P-granules 5 autophagy tethering factor): acts upstream of or within, ISO

Further genes annotated to more specific terms (253):
Abca4, Abcb1a, Abcb1b, Abcc1, Abcc6, Abcc8, Abcg2, Acaca, Acp5, Add1, Adgrv1, Adrb2, Aipl1, Akr1b1, Akt3, Aldh1a1, Alpl, Angpt1, Ank3, Ankh, Ankrd11, Apbb2, Arap1, Ascl3, Atp1b2,
Bap1, Bax, Bbln, Bbs1, Bbs10, Bbs12, Bbs2, Bbs4, Bcl2, Bdkrb2, Brinp1, Bsg, Ccdc154, Ccdc66, Ccn2, Ccr2, Cd2ap, Cd34, Cd7, Cdh23, Cdh3, Cdhr1, Cep290, Chmp4b, Cib2,
Clcn3, Cldn5, Cln8, Clrn1, Cngb1, Cntnap5b, Cntnap5bl1, Cntnap5c, Col11a2, Col14a1, Col2a1, Col3a1, Col9a1, Comp, Coro1a, Cracd, Crb1, Crb2, Crocc, Csf1, Ctnnb1, Ctsk, Ctss, Cxadr, Dlg1,
Dram2, Elp6, Enpp1, Epsti1, Ercc6, Errfi1, Esrrb, Ext1, F2r, Fam3d, Fh, Flt3, Flt3lg, Fosl2, Foxc1, Fras1, Frem1, Frem2, Frem3, Fsip1, Gata1, Gata2, Gcnt2, Gigyf2, Gnas,
Gnat2, Gpr55, Gusb, Hnf1a, Hoxa13, Hspb1, Htr4, Idua, Ifnb1, Ift80, Ihh, Il10ra, Il17a, Il20rb, Il7, Ildr1, Ildr2, Inava, Iqcb1, Itgb1, Kcnj1, Klhl10, Kmt2a, Kras, Lca5,
Ldb1, Ldb2, Lipa, LOC120101643, LOC120101644, Lrrk1, Lsr, Mak, Map1a, Mfsd2a, Minar2, Mip, Mir140, Mir204, Mkks, Mks1, Mtf1, Muc13, Muc2, Muc4, Muc5ac, Naglu, Nanos1, Ncdn, Ndp,
Nfib, Nfix, Nfkbiz, Nod2, Nos3, Notch1, Nox4, Nphp3, Nphp4, Nxnl1, Nxnl2, Ocln, P2rx7, Pbld1, Pcdh15, Pde6a, Pdgfrb, Perp, Piwil4, Pkp3, Poc1b, Prdm14, Prdx5, Prickle1, Prkaca,
Prlh, Prom1, Prrc1, Ptgs1, Ptgs2, Pth, Pth1r, Ptk2b, Ptpn11, Rab3d, Rab7a, Rac1, Rac2, Rac3, Rb1, Rbp4, Rho, Rp1, Rp1l1, Rpa1, Rpe65, Sash3, Scrib, Scx, Sh3gl2,
Slc12a2, Slc1a1, Slc28a2, Slc28a3, Slc2a1, Slc39a8, Smo, Snx10, Sod1, Sox9, Spata7, Src, Srf, Stk11, Stk39, Strap, Tex15, Tff1, Tff2, Tff3, Tjp1, Tjp2, Tlr4, Tlr9, Tmem216,
Tnfsf11, Tns3, Tp53inp2, Tpp1, Traf6, Trim32, Trpv4, Tspan12, Tub, Tuba1a, Tulp1, Ush1c, Ush1g, Ush2a, Usp45, Vegfa, Vhl, Vps13b, Vps54, Vsig1, Vstm4, Whrn, Wnk3, Wwtr1, Xiap,
Yap1, Zeb2, Zfp830

Identifier: GO:0060249
Synonyms: anatomical structure maintenance
Parent terms: is a multicellular organismal-level homeostasis
Child terms with annotated genes: tissue homeostasis (254)
